GO term: response to caffeine
Species: Gallus gallus
Database: Gene Ontology annotations
Description: Any process that results in a change in state or activity of a cell or an organism (in terms of movement, secretion, enzyme production, gene expression, etc.) as a result of a caffeine stimulus. Caffeine is an alkaloid found in numerous plant species, where it acts as a natural pesticide that paralyzes and kills certain insects feeding upon them.
Identifier: GO:0031000
Parent terms: is a response to purine-containing compound; is a response to alkaloid
Child terms with annotated genes: cellular response to caffeine (4)
Aspect: biological process
Evidence codes: IEA electronic annotation

Genes annotated directly (1):
- RYR2 (ryanodine receptor 2): involved in, IEA

Further genes annotated to more specific terms (3):
- CACNA1S (calcium voltage-gated channel subunit alpha1 S)
- CASQ2 (calsequestrin 2)
- LOC101748756 (ryanodine receptor 1-like)
